# Mast cell, Kidney, Renal Cell Carcinoma

Organism: Mus musculus
Source: CellMarker 2.0
Tissue: Kidney
Condition: Renal Cell Carcinoma

Marker genes (2):
- Kit (Kit proto-oncogene receptor tyrosine kinase): experiment (PMID 33711273)
- Tpsab1 (tryptase alpha/beta 1): experiment (PMID 33711273)

Cell Ontology: CL:0000097
Papers: Progressive immune dysfunction with advancing disease stage in renal cell carcinoma. Cancer cell 2021 (PMID 33711273)
